# abnormal histone H3-K9 dimethylation at centromere outer repeat during vegetative growth

Organism: Schizosaccharomyces pombe
Source: PomBase single-locus phenotype annotations

A cellular process phenotype observed in the vegetative growth phase of the life cycle in which the dimethylation of lysine at position 9 of histone H3 in centromere outer repeat regions is abnormal.

Genes whose perturbation gives this phenotype (2):
- cbf11 (DNA-binding transcription factor, CBF1/Su(H)/LAG-1 family Cbf11): cbf11delta (deletion, Chromatin immunoprecipitation experiment) PMID:37288768
- spt6 (transcription elongation factor Spt6): spt6-1 (partial_amino_acid_deletion, Not assayed or wild type, Chromatin immunoprecipitation experiment) PMID:21844224

Further genes annotated to more specific terms (38):
- rrp6 (exosome 3'-5' exoribonuclease subunit Rrp6)
- tls1 (splicing factor Tls1)
- clr4 (histone lysine H3-K9 methyltransferase (Suv39) Clr4)
- ago1 (argonaute)
- arb1 (argonaute inhibitor protein 1)
- set3 (putative histone H3 lysine methyltransferase Set3)
- tas3 (RITS complex subunit 3)
- lnp1 (protein lunapark)
- chp1 (heterochromatin (HP1) family chromodomain protein Chp1)
- abo1 (ATPase histone chaperone Abo1)
- pir2 (C2H2-type zinc finger domain-containing protein)
- ers1 (RNA-silencing factor Ers1)
- cid14 (TRAMP complex poly(A) polymerase subunit Cid14)
- hsp90 (Hsp90 chaperone)
- mlo3 (RNA-binding protein Mlo3)
- mas5 (DNAJ domain-containing protein Mas5)
- lem2 (LEM domain nuclear inner membrane protein Heh1/Lem2)
- prp16 (ATP-dependent RNA helicase Prp16)
- rpb1 (DNA-directed RNA polymerase II subunit Rpb1)
- msc1 (Swr1 complex histone demethylase subunit Msc1)
- rpb2 (DNA-directed RNA polymerase II subunit Rpb2)
- alp13 (Clr6 histone deacetylase complex, chromodomain subunit Alp13/Eaf3)
- sgf73 (SAGA complex deubiquitinating submodule subunit Sgf73)
- rdp1 (RNA-directed RNA polymerase (RDRC) Rdp1)
- epe1 (Jmjc domain-containing protein Epe1)
- cid16 (poly(A) polymerase Cid16)
- arb2 (argonaute binding protein 2)
- hsp104 (heat shock protein Hsp104)
- dsh1 (protein dsh1)
- hht3 (histone H3 h3.3)
- eri1 (double-strand siRNA ribonuclease Eri1)
- dcr1 (dicer)
- cul4 (CLRC complex subunit, cullin 4)
- stc1 (CLRC complex-Argonaute linker protein Stc1)
- clr6 (class 1 histone deacetylase Clr6)
- lsd1 (histone demethylase SWIRM1)
- lsd2 (histone demethylase SWIRM2)
- SPOM_SPAC4H3.06 (uncharacterized protein)

Identifier: FYPO:0000886
Synonyms: abnormal histone H3 K9 dimethylation at centromere outer repeat during vegetative growth; abnormal histone H3-K9 dimethylation at centromere otr during vegetative growth; abnormal histone H3-K9 dimethylation at centromeric outer repeat region during vegetative growth; abnormal histone H3K9 dimethylation at centromere outer repeat during vegetative growth; abnormal histone H3K9me2 at centromere outer repeat during vegetative growth; abnormal histone lysine H3 K9 dimethylation at centromere outer repeat during vegetative growth
Parent terms: is a abnormal histone H3-K9 dimethylation at centromere during vegetative growth
Child terms with annotated genes: increased histone H3-K9 dimethylation at centromere outer repeat during vegetative growth (11); decreased histone H3-K9 dimethylation at centromere outer repeat during vegetative growth (31)
